aspartate kinase activity
Candida albicans SC5314, Gene Ontology annotations

Catalysis of the reaction: L-aspartate + ATP = 4-phospho-L-aspartate + ADP + H+.

Identifier: GO:0004072
Parent terms: is a phosphotransferase activity, carboxyl group as acceptor; is a amino acid kinase activity
Aspect: molecular function
Evidence codes: IBA biological aspect of ancestor; IEA electronic annotation

Genes annotated directly (2):
- HOM3 (aspartate kinase): enables, IBA
- HOM6 (homoserine dehydrogenase): enables, IEA
